Organism: Rattus norvegicus
Source: Alliance of Genome Resources disease annotations
Evidence codes: IEA electronic annotation

Associated genes (4):
- Arhgap26 (Rho GTPase activating protein 26): implicated via orthology, IEA based on Graf (Dme)
- Arhgap10 (Rho GTPase activating protein 10): implicated via orthology, IEA based on Graf (Dme)
- Ophn1 (oligophrenin 1): implicated via orthology, IEA based on Graf (Dme), OPHN1 (Hsa)
- Arhgap42 (Rho GTPase activating protein 42): implicated via orthology, IEA based on Graf (Dme)

Disease: Billuart-type X-linked syndromic intellectual developmental disorder
A syndromic X-linked intellectual disability characterized by moderately to severely impaired intellectual development, cerebellar hypoplasia, and seizures that has material basis in mutation in the oligophrenin-1 gene on chromosome Xq12.
Identifier: DOID:0080311
Synonyms: MRX60; MRXSBL; OPHN1-RELATED DISORDER; X-LINKED INTELLECTUAL DISABILITY-CEREBELLAR HYPOPLASIA SYNDROME; X-linked mental retardation 60; X-linked mental retardation with cerebellar hypoplasia and distinctive facial appearance
Parent terms: is a syndromic X-linked intellectual disability
